mitochondrial protein catabolic process
Gallus gallus, Gene Ontology annotations

The chemical reactions and pathways resulting in the breakdown of a mitochondrial protein. This process is necessary to maintain the healthy state of mitochondria and is thought to occur via the induction of an intramitochondrial lysosome-like organelle that acts to eliminate the damaged oxidised mitochondrial proteins without destroying the mitochondrial structure.

Identifier: GO:0035694
Synonyms: catabolism of mitochondrial protein; degradation of damaged mitochondrial protein
Parent terms: is a protein catabolic process; part of mitochondrion organization
Aspect: biological process
Evidence codes: IBA biological aspect of ancestor; IEA electronic annotation; ISS sequence or structural similarity

Genes annotated directly (1):
- SPATA18 (spermatogenesis associated 18): involved in, IEA; IBA; ISS

Genes annotated directly: involved in, IEA (4):
AFG1L BNIP3 LONP1 PISD
